Organism: Gallus gallus
Source: miEAA, miRBase Chromosomes mature

microRNAs (37):
gga-miR-551-3p, gga-miR-1741, gga-miR-7475-3p, gga-miR-1754-3p, gga-miR-16-2-3p, gga-miR-1762, gga-miR-12283-5p, gga-miR-6574-3p, gga-miR-6617-3p, gga-miR-6558-5p, gga-miR-6558-3p, gga-miR-7475-5p, gga-miR-6611-5p, gga-miR-1577, gga-miR-15b-5p, gga-miR-1658-5p, gga-miR-3535, gga-miR-1754-5p, gga-miR-1608, gga-miR-1612, gga-miR-1630, gga-miR-1692, gga-miR-6574-5p, gga-miR-15b-3p, gga-miR-6556-5p,
gga-miR-6556-3p, gga-miR-16-5p, gga-miR-1704, gga-miR-1793, gga-miR-12283-3p, gga-miR-1653, gga-miR-12284-3p, gga-miR-1658-3p, gga-miR-12284-5p, gga-miR-1458, gga-miR-1755, gga-miR-551-5p

microRNA set: Chromosome 9
